# TAF15 26573619 Chip-Seq HEK293 Human

Organism: Homo sapiens
Source: Enrichr library ChEA 2022
Set type: target genes near binding peaks of a transcription factor in ChIP experiments
Resource: https://maayanlab.cloud/chea3/

Genes (185):
ABCC2, ACBD3, ACTRT1, ADAM22, ADAMTS6, AFF3, AKAP11, AMY1C, ANAPC10, ANKRD20A1, ANKRD42, ANKRD44, AP1B1, APP, ARID4B, ARRDC3, ATG16L2, BCHE, BCL2A1, BECN1, BRDT, BTLA, CABYR, CAMK1G, CCDC83,
CCDC91, CDH2, CDK17, CFHR2, CHD1, CHORDC1, CHPT1, CNTNAP2, CPB1, CPNE3, CPNE4, CPOX, CPXCR1, CREB1, CREBBP, CRISPLD1, CRYZ, CTDSPL, CWC22, CWH43, CYLC2, DACH1, DCAF8L1, DCP2, DDX18,
DENND2A, DEPDC1, DIAPH2, EIF3L, ELAVL2, EMB, ETNK1, EXOC6, FAM107B, FAM133A, FBXL17, FBXL4, FEZF1, FGF16, FIGN, FOXD4L3, FOXD4L5, FRG1, FSTL5, FTO, GABRG2, GFRA1, GLRA3, GOLGA7B, GPC6,
GPR174, GPR88, GRID2, GXYLT1, HECTD2, HELZ, HFM1, HMGN5, HNRNPC, HTR1F, HTR7, IL1RAPL2, IL2, ITGA1, KCNH7, KCNJ2, KCNMA1, KCNT2, KCTD12, KLHL1, KYNU, L1TD1, LAMA3, LIPT2, LMO4,
LNX1, LRRC3B, LRRIQ3, MAT2B, MCOLN3, MEF2C, MGAT4A, MSH4, NCEH1, NDFIP2, NEB, NEK7, NPHP4, NR3C1, NXPH2, OLFM3, OVCH1, PCDH10, PCDH11X, PCDH18, PCDH9, PLA2G4A, PLG, PPIAL4A, PPM1H,
PPP1R13B, PPP2R3A, PRL, PTGER3, PTN, PTPRB, PTPRK, RAB3C, RASSF9, RBM41, RGS18, ROBO1, RPF1, RPRM, RPS6KC1, RUMY4, RYR2, S100A10, SCGB1C1, SFMBT1, SLC10A5, SLC26A7, SLC6A15, SLIT2, SLITRK1,
SLITRK5, SLMAP, SNTB1, SORCS1, SORCS3, SPANXD, SPIN4, SPRY2, STMN2, STX11, SUCNR1, SV2C, SYNPR, TDG, TEX13A, TFAP2A, TGIF2LX, THAP10, TIMM17A, TMEM164, TMPRSS5, TOP3B, TTLL7, TXLNB, UBE2E2,
UCN3, VGLL3, VRK2, VTCN1, WSB1, XIAP, ZNF354C, ZNF652, ZNF99, ZRANB2

Study: PMID:26573619
